GOBP_POSITIVE_REGULATION_OF_EXCITATORY_POSTSYNAPTIC_POTENTIAL
Mus musculus, MSigDB 2026.2.Mm, GO biological process

positive regulation of excitatory postsynaptic potential

Exact source: GO:2000463

Members (47):
- Grin2d (glutamate receptor, ionotropic, NMDA2D (epsilon 4))
- Ntrk2 (neurotrophic tyrosine kinase, receptor, type 2)
- Igsf11 (immunoglobulin superfamily, member 11)
- Grin2b (glutamate receptor, ionotropic, NMDA2B (epsilon 2))
- Baiap2 (brain-specific angiogenesis inhibitor 1-associated protein 2)
- Nlgn1 (neuroligin 1)
- Afdn (afadin, adherens junction formation factor)
- Shank1 (SH3 and multiple ankyrin repeat domains 1)
- Grin2c (glutamate receptor, ionotropic, NMDA2C (epsilon 3))
- Chrna7 (cholinergic receptor, nicotinic, alpha polypeptide 7)
- App (amyloid beta precursor protein)
- Rims2 (regulating synaptic membrane exocytosis 2)
- Dbn1 (drebrin 1)
- Gria2 (glutamate receptor, ionotropic, AMPA2 (alpha 2))
- Dvl1 (dishevelled segment polarity protein 1)
- Grip1 (glutamate receptor interacting protein 1)
- Trpv1 (transient receptor potential cation channel, subfamily V, member 1)
- Prkcz (protein kinase C, zeta)
- Stx1b (syntaxin 1B)
- Grin1 (glutamate receptor, ionotropic, NMDA1 (zeta 1))
- Wnt7a (WNT family member 7A)
- Grk2 (G protein-coupled receptor kinase 2)
- Reln (reelin)
- Gsk3b (glycogen synthase kinase 3 beta)
- Rims1 (regulating synaptic membrane exocytosis 1)
- Nlgn2 (neuroligin 2)
- Drd4 (dopamine receptor D4)
- Neto1 (neuropilin (NRP) and tolloid (TLL)-like 1)
- Shank3 (SH3 and multiple ankyrin repeat domains 3)
- Grin2a (glutamate receptor, ionotropic, NMDA2A (epsilon 1))
- Adrb2 (adrenergic receptor, beta 2)
- Prkar1b (protein kinase, cAMP dependent regulatory, type I beta)
- Dlg4 (discs large MAGUK scaffold protein 4)
- Tbc1d24 (TBC1 domain family, member 24)
- Gria1 (glutamate receptor, ionotropic, AMPA1 (alpha 1))
- Nrxn1 (neurexin I)
- Cacnb3 (calcium channel, voltage-dependent, beta 3 subunit)
- Nsf (N-ethylmaleimide sensitive fusion protein)
- Cux2 (cut-like homeobox 2)
- Grip2 (glutamate receptor interacting protein 2)
- Pten (phosphatase and tensin homolog)
- Rgs4 (regulator of G-protein signaling 4)
- Ptk2b (PTK2 protein tyrosine kinase 2 beta)
- Ngfr (nerve growth factor receptor (TNFR superfamily, member 16))
- Nlgn3 (neuroligin 3)
- Ssh1 (slingshot protein phosphatase 1)
- Stx1a (syntaxin 1A (brain))
